# hsa-miR-3160-5p

Organism: Homo sapiens
Source: Harmonizome dataset TargetScan Predicted Conserved microRNA Targets
Set type: microRNA
Association: target gene-microRNA associations predicted using conserved miRNA seed sequences
Measurement: association by computational motif search

Genes (495):
IGSF11, IL5RA, PRSS16, TASP1, POU2F2, BDP1, ATP11C, PRPF4, VIRMA, DYNC1LI1, HCFC1, PGPEP1, USP30, FHOD3, LGSN, CXADR, PRIMA1, DIP2A, ARID2, SPAG9, EEF1AKMT2, P2RY14, GNS, TMED7-TICAM2, AKAP12,
RAB5B, IL5, TEX261, PRUNE1, JRKL, RGMB, TCF19, HEY2, HBEGF, PDGFRL, ASB7, EXOC5, TICAM2, UBR7, SGK1, RHOQ, CEP162, DGKB, DNAJC14, RCOR3, CACNA1G, CCSER2, FAM204A, SMDT1, COQ10B,
ABRA, THAP9, FAM89A, ANKRD1, PEX12, DNAJC13, ZFHX4, KRT80, ARHGEF38, MAPK10, PRTG, KRABD4, GAK, RPE65, ST7, MEGF9, GDA, SAMTOR, GOLT1B, TRAPPC6B, CCDC47, SYBU, DZIP1, RSPO4, FIGN,
CDHR3, VGLL3, LUC7L3, CYB561D1, LYPD6B, PROS1, THUMPD3, SFPQ, CEPT1, PHC3, HP1BP3, SGSM3, SEPTIN3, FOXP2, SCRN3, COMMD8, DAAM1, ARID4A, CPAP, RPRD2, LPAR1, DGKI, SOCS5, SLAMF6, ZNF502,
FBXL7, RBM15, MIDN, MID1, NEFM, MEF2A, INSR, STAMBP, ITPRIP, ZFHX3, TSSK3, ELMOD2, GPN3, TCAF1, RAB3IL1, NUTF2, CCDC69, TNFAIP1, GFRA1, DCLRE1B, PKN2, PRKCA, RNASE7, ITPR1, CHST11,
SCN8A, KITLG, PSEN1, TENM1, FLRT1, ZBTB38, CLK3, TM9SF3, HAUS5, ZNF385B, TMEM250, ARHGAP20, AMPD3, PFKFB3, EPS8, GPR88, CCR5, RNF41, NR4A2, TUB, TCF7L2, SMAD4, MID2, ZDHHC20, AVIL,
MEPCE, FBXW8, DES, SETBP1, DIO2, GPRASP3, PTCH1, RRP15, DKK2, C16orf46, FAM78A, SPOPL, SMARCC1, GPR137C, RNF182, ESRP2, NCEH1, CLOCK, AGO1, EPCIP, BICRAL, CBFA2T2, PTCHD1, ZC3H12C, IGF2BP2,
TAT, PPARGC1B, ZNF180, USP6, PLK4, PEDS1, ZEB2, F13A1, RPS27L, GLO1, PKIA, OXNAD1, CSMD2, SLC4A10, PDAP1, PTPRK, KAT6B, ANKRD28, SASH1, BMPR1B, UHMK1, CLIC5, ZEB1, CYBRD1, ZNF420,
TBC1D20, RMND5A, MCM3, FAM110C, HNRNPUL2, CSNK2A2, DCUN1D4, RNF144A, CCAR2, GABARAPL1, CTTNBP2NL, KRIT1, ORC2, GLYR1, VAMP1, MGAT5B, ETS2, MTMR6, ENOX2, TANC2, KALRN, NEU3, UBE2B, CDS2, KDM5C,
TNRC18, TBK1, VXN, SGCD, RSBN1, SLC2A4RG, DNM1L, ZBTB46, CDR2, MEF2C, CXCL5, MPPED2, HNRNPU, PHLPP2, SLC44A1, C18orf54, PAPOLB, KIAA1210, STK38L, GFOD2, INAVA, GSTM3, FURIN, CHURC1, ENTPD1,
PLEKHM3, SMU1, SLC35F1, FLVCR2, CBR4, DBN1, VLDLR, PPP2R2A, PPP2R3A, MEGF10, CLDN12, BHLHE41, TRPC5, NAV1, MKNK1, PROSER2, CAMK2A, ILF3, JADE2, SSBP2, SLC5A7, PDGFRA, HAPSTR1, TRERF1, SULT1C2,
OTUD7B, ONECUT2, TMEM245, ZBTB44, HPSE2, IL6R, PHOSPHO1, ZMIZ1, TMEM184B, GALNT6, CLIC2, RRP1B, N4BP1, FXR1, IPMK, SLC12A2, C21orf91, SENP1, CAMSAP1, TMEM33, CCDC142, TBX15, KPNA1, KCNC4, HGSNAT,
PGBD5, TRPM7, C4orf46, ARHGEF12, INSYN2A, BCL11A, CREB1, RPAP2, SAP18, TMPRSS13, CLASP2, BCL6B, AQP4, KIAA0930, ZC3H11A, KMT2C, LTBP2, PPP1CB, CELF2, ZMYND11, CELF4, ABAT, RNF14, KCTD9, GJC1,
KCNJ14, MTMR3, MARCHF1, SSH2, DTL, DNAJB12, MINK1, CFAP44, EDNRB, HYCC2, DENND10, SLC24A4, RGS7BP, RNF180, RASAL2, PPARGC1A, NXPE3, HAS3, TFCP2L1, TRIM2, TAB3, CDK14, MLLT1, BPNT2, MFAP3L,
SLC22A23, CHMP4C, FLT1, CALCOCO2, TRPS1, MPRIP, CACYBP, HOXB3, SLC35B4, RAB8B, TSHZ2, SFMBT2, SH2D4B, PICALM, SRSF1, DAZAP2, SPRED1, HMGB3, IGF1, SEMA6A, ARFGEF3, TMCO1, CAMKK2, DIPK2B, MECR,
TAFA5, RPA1, IGSF3, BAHCC1, TRIM44, ERLIN1, KLHL23, CACNG4, SLCO1A2, PHOSPHO2-KLHL23, SELENOI, GRIA4, MBNL1, USP22, ZNF518A, DCUN1D3, FSTL1, WSCD1, TMEM240, CLSPN, SUSD4, FAM53B, ZBTB21, CDK5R1, KPNA3,
RC3H1, FAM53A, CACNB2, SYT14, PDE4D, RYBP, TNRC6B, RABEP1, DCLK1, ATRN, SLAIN2, SHROOM4, BCLAF1, NLGN4Y, SPOCK2, MAP3K3, DICER1, SIKE1, YPEL1, SNTB2, ALX4, LARP4, SCAI, NLGN4X, PELI2,
GSE1, ELMO1, GAN, HS6ST3, HELZ, USP31, ESS2, GAB1, RPS6KB1, KCNN3, KDM5A, MAPK1IP1L, ZNF518B, TMEM242, PPP1R12B, PSME3, CNOT6L, SLC5A3, CUX1, ADAMTS5, CACNA1C, RBBP4, PAQR8, SV2B, BLTP3A,
QSER1, LDLRAD4, JAM3, PURB, SPRY3, SORBS1, RUNX1, APBB2, HCN1, GATAD2B, DCTN5, LPP, PGR, SLC25A53, SOCS4, SPATS2L, TENT5C, TMEM87B, VANGL1, PGM2L1, ATP2B2, HEYL, ENOSF1, C5orf63, SETD1B,
CPEB4, HIC2, PEG3, KLF13, SLITRK4, FKBP5, ZNF704, IRGQ, LYPD6, ABHD2, FLRT2, NEMP1, TMOD2, RAB3B, XPR1, UCHL5, MBNL3, RIMKLA, UBN2, NFIA

Link: http://www.targetscan.org/cgi-bin/targetscan/vert_70/targetscan.cgi?mirg=hsa-miR-3160-5p
